GO term: ATP-dependent peptidase activity
Species: Danio rerio
Database: Gene Ontology annotations
Description: Catalysis of the hydrolysis of peptide bonds, driven by ATP hydrolysis.
Identifier: GO:0004176
Parent terms: is a peptidase activity; is a ATP-dependent activity
Aspect: molecular function
Evidence codes: IBA biological aspect of ancestor; IEA electronic annotation

Genes annotated directly (2):
- lonp1 (lon peptidase 1, mitochondrial): enables, IEA; IBA
- yme1l1b (YME1-like 1b): enables, IEA; IBA

Genes annotated directly: enables, IEA (4):
- afg3l1 (AFG3-like AAA ATPase 1)
- lonp2 (lon peptidase 2, peroxisomal)
- spg7 (SPG7 matrix AAA peptidase subunit, paraplegin)
- yme1l1a (YME1-like 1a)
